# bone deterioration disease

Organism: Homo sapiens
Source: Harmonizome dataset DISEASES Text-mining Gene-Disease Association Evidence Scores
Set type: disease
Association: gene-disease associations from automated text-mining of biomedical literature
Measurement: association by text-mining

A bone structure disease that results_in change or damage of structure located_in bone. (Human Disease Ontology, DOID_0080007)

Genes (170):
IVD, ACAN, LSS, COL6A1, BMP2, BMP7, CCDC34, NDUFA2, ADAMTS5, TSSK4, KLK8, CALCA, COL9A2, ADAMTS4, NFYC, ADAMTS3, DCD, APLF, TBPL1, TRIM68, COL9A3, SOX9, MMP13, MMP3, PSMD13,
TMTC1, FBXW2, LAX1, GDF5, AVPR2, HSF4, VAT1, SDC4, CILP, C1orf167, ADAMTS12, PTPRN2, ADAMTS7, FMOD, IDS, TRPC3, NOL9, PIAS2, BGN, MAPK1IP1L, TIMP1, ARSD, JAG2, GALNS, AMIGO2,
FTH1, SPARC, ADGRL4, FGFR3, CD2BP2, PDXK, BMPR1B, CHST3, CD6, ARSL, KERA, NOTCH1, LIF, TIMP2, IL18RAP, COL9A1, BID, MMP1, KMO, POMP, NOTCH2, NOTCH2NLA, TGFB1, LSR, HTRA1,
PSAT1, BMPR2, TBX1, ALPG, ALPP, ALPL, VDR, MIA, PARP14, BGLAP, MMP2, COMT, CRP, COL2A1, EGLN3, DST, COL11A2P1, COL11A2, FN1, THBS2, JAG1, GHR, ECI1, FGF9, HEY2,
BBS4, IDH2, DCN, PPARGC1B, TAC1, BBC3, TNKS2, HMGA2, COL11A1, ASPN, AMY2A, ADH4, IDH1, SHOX, HEY1, TIMP3, TNFRSF1B, TSKU, GLB1, CD44, IL1B, CASP9, LARGE1, TLR2, OR10K1,
MARK3, MARK2, MMP14, BMPR1A, SP7, NPS, CALCR, COL1A2, NT5C, MCRIP2, ECE1, TERT, SLC35B2, CHI3L1, FGF1, RBPJ, IDUA, DNASE1, FGF8, NDUFB11, EPHA4, SIRT2, LUM, TLR4, NDUFA5,
CCN1, SHH, NDUFS4, FTO, MMP9, ADH1B, GPANK1, GCH1, TLR1, ASPSCR1, HSF1, LY96, SNRNP70, CREM, MMP10, CNTF, GOLPH3, DES, PGRMC1, CYREN
